Organism: Bos taurus
Source: Gene Ontology annotations
Aspect: biological process
Evidence codes: IEA electronic annotation; ISS sequence or structural similarity

Genes annotated directly (1):
- GJA1 (gap junction protein alpha 1): involved in, ISS

Genes annotated directly: involved in, IEA (7):
- ATP1A2 (ATPase Na+/K+ transporting subunit alpha 2)
- ATP2A2 (ATPase sarcoplasmic/endoplasmic reticulum Ca2+ transporting 2)
- CAV3 (caveolin 3)
- CHRM2 (cholinergic receptor muscarinic 2)
- DMPK (DM1 protein kinase)
- PLN (phospholamban)
- S100A1 (S100 calcium binding protein A1)

Further genes annotated to more specific terms (64):
- ANK2 (ankyrin 2)
- SNTA1 (syntrophin alpha 1)
- KCNA5 (potassium voltage-gated channel subfamily A member 5)
- GJA5 (gap junction protein alpha 5)
- GLRX3 (glutaredoxin 3)
- ADM (adrenomedullin)
- CXADR (CXADR Ig-like cell adhesion molecule)
- MYL2 (myosin light chain 2)
- LOC783879 (glutathione S-transferase mu 1)
- EDN2 (endothelin 2)
- TMEM65 (transmembrane protein 65)
- DSC2 (desmocollin 2)
- MYH7 (myosin heavy chain 7)
- KCNJ2 (potassium inwardly rectifying channel subfamily J member 2)
- ACE (angiotensin I converting enzyme)
- ADRA1A (adrenoceptor alpha 1A)
- P2RX4 (purinergic receptor P2X 4)
- RYR2 (ryanodine receptor 2)
- EDN1 (endothelin 1)
- RNF207 (ring finger protein 207)
- LOC112445968 (peptidyl-prolyl cis-trans isomerase FKBP1A-like)
- ADRB1 (adrenoceptor beta 1)
- SCN3B (sodium voltage-gated channel beta subunit 3)
- ZC3H12A (zinc finger CCCH-type containing 12A)
- SLC8A1 (solute carrier family 8 member A1)
- CALM2 (calmodulin 2)
- SLC9A1 (solute carrier family 9 member A1)
- SCN5A (sodium voltage-gated channel alpha subunit 5)
- SMAD7 (SMAD family member 7)
- DSP (desmoplakin)
- SRC (SRC proto-oncogene, non-receptor tyrosine kinase)
- TRPM4 (transient receptor potential cation channel subfamily M member 4)
- GRK2 (G protein-coupled receptor kinase 2)
- SLC1A1 (solute carrier family 1 member 1)
- TNNI3K (TNNI3 interacting kinase)
- BMP10 (bone morphogenetic protein 10)
- ATP2B4 (ATPase plasma membrane Ca2+ transporting 4)
- AKAP9 (A-kinase anchoring protein 9)
- KCNJ5 (potassium inwardly rectifying channel subfamily J member 5)
- GJC1 (gap junction protein gamma 1)
- ATP2A1 (ATPase sarcoplasmic/endoplasmic reticulum Ca2+ transporting 1)
- JUP (junction plakoglobin)
- SCN2B (sodium voltage-gated channel beta subunit 2)
- NPPA (natriuretic peptide A)
- CACNA2D1 (calcium voltage-gated channel auxiliary subunit alpha2delta 1)
- SPX (spexin hormone)
- TGFB2 (transforming growth factor beta 2)
- TNNI3 (troponin I3, cardiac type)
- HCN4 (hyperpolarization activated cyclic nucleotide gated potassium channel 4)
- EDNRB (endothelin receptor type B)
- ATP1B1 (ATPase Na+/K+ transporting subunit beta 1)
- FKBP1A (FKBP prolyl isomerase 1A)
- EDNRA (endothelin receptor type A)
- FKBP1B (FKBP prolyl isomerase 1B)
- TMEM161B (transmembrane protein 161B)
- NOS1 (nitric oxide synthase 1)
- SCN4B (sodium voltage-gated channel beta subunit 4)
- APLN (apelin)
- CTNNA3 (catenin alpha 3)
- ADRA1B (adrenoceptor alpha 1B)
- SCN10A (sodium voltage-gated channel alpha subunit 10)
- KCNQ1 (potassium voltage-gated channel subfamily Q member 1)
- ADRB2 (adrenoceptor beta 2)
- SCN1B (sodium voltage-gated channel beta subunit 1)

GO term: regulation of heart contraction
Any process that modulates the frequency, rate or extent of heart contraction. Heart contraction is the process in which the heart decreases in volume in a characteristic way to propel blood through the body.
Identifier: GO:0008016
Synonyms: regulation of cardiac contraction
Parent terms: is a regulation of blood circulation
Regulates: regulates heart contraction
Child terms with annotated genes: regulation of the force of heart contraction (9); regulation of heart rate (39); negative regulation of heart contraction (5); positive regulation of heart contraction (10); regulation of cardiac muscle contraction (33); cardiac conduction (27); regulation of cardiac conduction (5)
